Phenotype: abolished eMTOC disassembly
Species: Schizosaccharomyces pombe
Database: PomBase single-locus phenotype annotations
Description: A cellular process phenotype in which equatorial microtubule organizing center (eMTOC) disassembly does not take place after cell division.
Identifier: FYPO:0007984
Parent terms: is a abnormal microtubule cytoskeleton organization during vegetative growth

Genes whose perturbation gives this phenotype (1):
- rsp1 (random septum position protein, DNAJ domain protein Rsp1): rsp1-1 (amino_acid_mutation, Not assayed or wild type, microscopy) PMID:15068790; rsp1delta (deletion, microscopy) PMID:15068790
